# c-Rel

Organism: Homo sapiens
Source: Harmonizome dataset MotifMap Predicted Transcription Factor Targets
Set type: transcription factor
Association: target gene-transcription factor associations predicted using known transcription factor binding site motifs
Measurement: association by computational motif search

v-rel avian reticuloendotheliosis viral oncogene homolog. This gene encodes a protein that belongs to the Rel homology domain/immunoglobulin-like fold, plexin, transcription factor (RHD/IPT) family. Members of this family regulate genes involved in apoptosis, inflammation, the immune response, and oncogenic processes. This proto-oncogene plays a role in the survival and proliferation of B lymphocytes. Mutation or amplification of this gene is associated with B-cell lymphomas, including Hodgkin's lymphoma. Single nucleotide polymorphisms in this gene are associated with susceptibility to ulcerative colitis and rheumatoid arthritis. Alternative splicing results in multiple transcript variants encoding different isoforms. [provided by RefSeq, Apr 2014] (NCBI Entrez Gene Database, 5966)

Genes (316):
HS1BP3, FOSL2, LAMP5, IRF8, TNK2, SCAF1, LRRC1, METTL1, LINC00570, MIR3935, L1CAM, MLLT11, NCS1, ENO3, GRK5, CBLL1, N4BP3, BICC1, LRCH1, ADTRP, BCL6B, EHBP1L1, NTRK1, ZBTB39, ALG6,
FXYD7, ENTREP1, VWC2L, SYT1, B4GALT3, RARA, STX17, ANK2, COMMD3, CCL20, PLEKHG3, KCNN2, MIR4796, CLIC5, BSPRY, MIR1538, LOC284648, ORAI1, RIPOR1, KIT, HECTD1, TM4SF1, CACHD1, GATA4, SETD5,
ZBTB17, THADA, GPR171, ARL14, G3BP1, NOD2, PRDM12, IL25, UBE2E1, TMEM266, TBC1D17, CEP152, CSF1, DMD, STARD8, CXCL1, LRRC7, SPATS2, KRTAP13-1, SUPT4H1, RAB10, PI3, TDRD10, DMPK, PQBP1,
SLC31A2, CDH8, MIR4792, PACS1, DSP, CFAP161, BIRC3, CA14, EML2, RELT, EFCAB6, TUBGCP4, NEBL-AS1, IFT70B, CEP350, EGFR, CALR, NAMA, AGO1, KREMEN2, ITPKC, GPC6, GADD45B, UCK2, DDR1,
PCDH9, SOX13, MSL1, GREM1, CDK8, GRK3, SYNPO, SAFB2, SLC30A2, UBL7, SEC24A, HES1, SLC9A5, B2M, LOC729683, BIRC2, FCAMR, PEA15, MIR4322, LINC01549, KSR1, CD40, HERC2, NUDT14, RAB12,
ZFP91-CNTF, PIM1, NEK6, ITGB8, PFN1, PAK4, SMOC1, POU2F3, IL13RA1, TOR3A, PER1, MYCN, IKZF3, SH2B3, ERAL1, EGR2, VRTN, PPP1R14C, STXBP5L, NFKB2, VASH2, STX11, NEK8, TNFRSF1B, MIR129-2,
HIVEP1, TRPT1, CD82, MSX1, FBRS, ARHGAP26-AS1, PLS3, PNKD, AKAP13, RELB, GPBP1, ZNRF1, ELF3, RBP5, SLC44A1, ST7, FAM162A, NFATC1, PRR5L, IKBKE, MIR4285, CSRP1, RYR3, EDNRA, KCNA2,
C10orf55, MADCAM1, SEPTIN11, TSC22D4, MIR4513, E2F5, FOXS1, ECPAS, PCDH7, FTHL17, KLHL5, UVRAG, HOXA13, VANGL2, EFCAB7, PCSK2, ZMYND15, HDAC9, VCAN, ETV3L, SMAD3, REL, PTCH1, TRIM13, PARK7,
RPS6KA1, STX4, CHD2, APPL1, SORL1, TOM1L1, RAPGEF4, ICAM1, NTNG1, MIR1915, PPP6C, KDM2A, NFKBIB, MIR449C, CSF2RB, TRAF3IP3, SOCS2, EHF, DTX4, ACTN3, TSEN54, TNFSF8, PAK3, FAM178B, HMGB1,
KIAA1217, MIR4505, EIF4A2, CAMTA1, MFSD11, FLJ16124, MAMDC2, ZC3H12C, ARHGEF40, BMAL1, DUSP22, TBC1D22B, UNC13B, ATG16L2, CREBL2, FAM187A, TMEM200B, PITX2, OPTN, FEZF2, ZC3H12A, LHX8, PATJ, ABCA4, AHI1,
CREB1, KAT7, FOXP4, CD86, SUPT16H, ZFP91, FLJ31104, LINC00486, AHDC1, CCSER1, SLC12A8, SMPD2, SNX27, LTB, MYB, PARP8, IFNB1, PAX3, ENO1, PTPRR, ANKRD34A, PDE4B, LOC646626, PDZD2, EIF5A,
ARID3B, TNFAIP3, PPP1R16B, CLPTM1, PI16, MIR17HG, GPR21, GLRA2, PSD, PCDH10, TAMM41, DNAJB5, ZNF609, ZBTB1, BCL3, CHD9, FFAR2, GDNF-AS1, EGOT, VIM, ATP5MC1, DTX3, ATF7IP, CYLD, RIPK2,
BMP2K, KMT2A, CNKSR2, ZNF436-AS1, RABGAP1, NDUFS2, RPS6KA4, CDH2, HLA-DMA, MED8, NLK, KLF5, IL1RAPL1, TLX1, MMP9, COMMD3-BMI1
